Organism: Homo sapiens
Source: Harmonizome dataset Pathway Commons Protein-Protein Interactions
Set type: interacting protein
Association: protein-protein associations from low-throughput or high-throughput protein-protein interaction data
Measurement: association by data aggregation

Genes (850):
ABL1, ABR, ACACA, ACAP2, ACIN1, ACOT11, ACTN4, ACTR1A, ADAM10, ADISSP, ADRM1, AGK, AGO2, AHCYL1, AHCYL2, AHNAK, AIDA, AKT1S1, ALB, ALYREF, ANAPC10, ANKRD11, ANXA1, ANXA11, ANXA2,
ANXA3, ANXA4, ANXA5, ANXA6, ANXA7, ANXA9, AP1G1, AP1M2, AP2A1, AP2B1, AP3B1, AP3D1, APP, ARAP1, ARCN1, ARF1, ARF4, ARHGAP35, ARHGAP8, ARHGEF10L, ARL1, ARL2, ARL6IP1, ARL8A, ARL8B,
ASAH1, ASF1A, ASH2L, ASPRV1, ASPSCR1, ATG5, ATG7, ATM, ATP6V0C, ATP6V0D1, ATP6V1A, ATP6V1B2, ATP6V1C1, ATP6V1C2, ATP6V1D, ATP6V1E1, ATP6V1G1, ATP6V1H, BACH1, BAZ1A, BAZ1B, BCAP29, BCAP31, BCAS2, BCCIP,
BCL11B, BCL7C, BDH1, BET1, BIN1, BLOC1S5, BLOC1S6, C1orf35, CAB39, CACYBP, CAD, CADPS2, CALML3, CALML5, CALR, CAMSAP3, CAND1, CANX, CASK, CBX3, CCDC50, CCDC59, CCDC85B, CCDC85C, CCNB1,
CCNB2, CCND1, CDC23, CDC37, CDC40, CDC42, CDC42BPB, CDC5L, CDCA2, CDIPT, CDK1, CDK2, CDK4, CDK5, CDKN1B, CDSN, CELF2, CENPF, CENPV, CEP55, CEP57, CFL1, CHAF1A, CHD3, CHD4,
CHMP1A, CHMP1B, CHMP2A, CHMP5, CHP1, CISD2, CKAP5, CLASP1, CLTA, CLTC, CNN2, CNOT12, CNPY3, CNST, COA5, COG3, COG4, COL1A1, COMMD3, COPB1, COPB2, COPE, COPG1, COPZ1, COX5B,
CPNE1, CPNE3, CPSF1, CPSF2, CPSF3, CPSF6, CSE1L, CSNK1A1, CSNK2A2, CTNNB1, CTNND1, CTPS1, CUL2, CUL3, DAZAP1, DCAF1, DCAF10, DCTN2, DCTN3, DDX19A, DDX20, DDX41, DES, DFFA, DGKK,
DGKQ, DHX38, DIAPH1, DIDO1, DNAAF10, DNAJA1, DNAJA2, DNAJB6, DNAJC9, DNM2, DNMBP, DOCK1, DOCK5, DOCK6, DSC1, DST, DUSP3, DYNC1H1, DYNC1I2, DYNC1LI2, DYNLL2, E2F1, ECSIT, EHD1, EHD4,
EIF2B1, EIF2B2, EIF2B3, EIF2B4, EIF2B5, EIF2D, EIF4E, ELMO3, ELP1, EME1, EPB41L1, EPB41L2, EPHA2, EPS8, EPS8L2, EPS8L3, ERBIN, ERCC1, ERCC4, ERGIC1, ERGIC3, ERLIN1, ERLIN2, ESS2, ETV6,
EXOC1, EXOC2, EXOC3, EXOC4, EXOC5, EXOC6, EXOC7, EXOC8, F7, FABP5, FGD4, FIP1L1, FIS1, FLG, FLNB, FLOT1, FLYWCH1, FNBP1L, FRMPD3, GAA, GATAD2A, GBF1, GCK, GCKR, GCN1,
GDI2, GEMIN2, GEMIN4, GEMIN5, GEMIN6, GEMIN7, GFAP, GID8, GIGYF2, GIPC1, GLYR1, GNA11, GNAI1, GNAI2, GNAI3, GNAS, GNB1, GNL3L, GOLIM4, GOLPH3, GOPC, GOSR1, GOSR2, GPRC5A, GRB2,
GRIPAP1, GSK3B, GSTP1, GTSE1, H1-3, HCFC1, HDAC6, HEY1, HGS, HIKESHI, HLA-C, HMGB1, HMMR, HNRNPA1, HOOK1, HOXA9, HOXB9, HOXC8, HOXC9, HP, HSP90AA1, HSP90AB1, HSPA1B, HSPB1, HTT,
IER3IP1, IGHA1, IGHM, IGKV1-5, IGLC1, ILKAP, IPCEF1, IPO13, IPO5, IPO7, IPO8, IQCB1, IQGAP1, IQGAP2, IQGAP3, IST1, JAK1, KDM1A, KEAP1, KIF18A, KIF1A, KIF20B, KIF2A, KIF4A, KIF5B,
KIFC1, KLC1, KLC2, KLC4, KLF16, KPNA1, KPNA2, KPNA3, KPNA4, KPNA5, KPNA6, KPNB1, KRT4, LAMP1, LDHB, LENG1, LGMN, LGR5, LIN7C, LMNA, LMNB1, LMO7, LMTK2, LRCH4, LRP10,
LRRC1, LRRK2, LSM14A, LSM2, MAD2L1, MAGED1, MAGOH, MAP2K3, MAP2K4, MAP7D2, MAPK1, MAPK14, MAPK3, MAPK7, MAPK8, MAPK8IP3, MAPKAPK3, MAPRE1, MARCKS, MARK2, MATR3, MAZ, MCM2, MED30, MED8,
MKI67, MKLN1, MOSPD2, MRTO4, MSANTD4, MSH2, MSH3, MSX1, MTOR, MUS81, MVP, MYH10, MYH11, MYH9, MYL12A, MYL6, MYO1C, MYO7B, MYOF, MZT2B, NACA, NAP1L4, NAPG, NCAPD3, NCAPG,
NCBP1, NCBP2, NCOR1, NEFM, NEK6, NEK7, NEK9, NIBAN2, NOP2, NOP53, NPM1, NRAS, NRBP1, NRF1, NSF, NSMCE3, NUCLEOLIN, NUDC, NUMA1, NUP153, NUP155, NUP188, NUP62, NXF1, OSBP,
OSBPL10, PDCD4, PDCD6, PDCD6IP, PDCD7, PDRG1, PDS5A, PDS5B, PFDN2, PFDN6, PGAM5, PHAX, PHB1, PHB2, PIH1D1, PIK3C2B, PIK3R1, PIN1, PITPNA, PITPNB, PKN2, PLA2G4A, PLA2G4B, PLAA, PLEC,
PLEK2, PLEKHA2, PLEKHA5, PLEKHA7, PLEKHF2, PLEKHG3, PLEKHH1, PLIN3, PLK1, PLS1, PLS3, PML, PNMA2, POLR2A, POLR2E, PPIL1, PPM1A, PPP1CA, PPP1CB, PPP1CC, PPP1R10, PPP1R11, PPP1R13B, PPP1R13L, PPP1R18,
PPP1R2, PPP1R7, PPP1R8, PPP1R9A, PPP1R9B, PPP2CA, PPP2R3A, PPP3CB, PPP4R3A, PPP5C, PRAF2, PRC1, PRKAB1, PRKAG1, PRKAR2A, PRKCD, PRKCI, PRKDC, PRMT1, PRPF19, PRPF31, PSEN1, PSMB4, PTBP3, PTK2,
PTP4A1, PTPN1, PUF60, RAB10, RAB11B, RAB13, RAB14, RAB17, RAB18, RAB19, RAB1A, RAB21, RAB23, RAB2A, RAB33B, RAB35, RAB3GAP1, RAB43, RAB5A, RAB5B, RAB5C, RAB6A, RAB7A, RAB8A, RAB8B,
RAB9A, RABAC1, RABEP1, RABL3, RABL6, RAC1, RAC3, RACGAP1, RACK1, RAE1, RALA, RALB, RAN, RANBP1, RANBP17, RANBP2, RANBP9, RANGAP1, RAP1A, RAP1GDS1, RAP2B, RAPGEF4, RASL11A, RBBP4, RBBP6,
RBBP7, RBFOX2, RBM39, RBM8A, RBX1, RCBTB1, RER1, RHEB, RHOA, RHOT1, RHOT2, RIF1, RIMS1, RINT1, RMND1, RNPC3, RNPS1, RPAP3, RPL11, RPL17, RPL30, RPL35A, RPL38, RPRD1A, RPS10,
RPS11, RPS14, RPS19BP1, RPS27, RPS28, RPS4X, RPS6KA5, RPS7, RRAS2, RRP1B, RSF1, RSL1D1, RSU1, RTN3, RUVBL2, S100A8, SACK1D, SACM1L, SAFB, SAFB2, SAR1A, SART3, SCAMP1, SCAMP2, SCAMP3,
SCARB2, SCFD1, SCFD2, SCP2, SCRIB, SDF4, SEC16A, SEC22B, SEC23A, SEC24B, SEC31A, SEC61A1, SEC61B, SEL1L, SEPTIN10, SEPTIN11, SEPTIN14, SEPTIN2, SEPTIN7, SEPTIN8, SEPTIN9, SERPINA1, SERPINB4, SERPINB5, SERPINE1,
SF3A1, SF3B5, SFT2D3, SGK3, SHB, SHOC2, SIGMAR1, SKA3, SKP1, SLBP, SLC25A10, SLC25A13, SLC25A33, SLC30A9, SLX1B, SLX4, SLX4IP, SMAD2, SMAD4, SMARCA5, SMARCB1, SMARCC1, SMC1A, SMC2, SMC3,
SMC4, SMN2, SNAP23, SNAP29, SNF8, SNPH, SNRNP35, SNRPA, SNRPB, SNRPD1, SNRPD2, SNRPD3, SNRPE, SNRPF, SNRPG, SNUPN, SNX1, SNX12, SNX13, SNX14, SNX2, SNX3, SNX4, SNX5, SPECC1L,
SPTBN1, SQSTM1, SRI, SRP19, SRPK2, SRRM1, SRRM2, SRSF1, SRSF11, SRSF2, SRSF3, SRSF4, SRSF5, SRSF6, SRSF7, SRSF9, SSBP1, SSRP1, STAG1, STAM, STAMBPL1, STARD10, STARD5, STAT1, STAT3,
STEAP3, STOML2, STX12, STX16, STX17, STX18, STX3, STX4, STX5, STXBP2, STXBP3, SWAP70, SYK, SYNE2, SYNJ2BP, TAF1, TAF15, TAGLN2, TAP1, TAP2, TARDBP, TBC1D4, TEC, TERF2, TERF2IP,
TEX10, TF, TFCP2, TFRC, TGM3, THOC2, TIA1, TIMM44, TIMM50, TJP1, TJP2, TLN1, TLN2, TM9SF1, TMED10, TMPO, TNFAIP8, TNPO1, TNPO2, TNRC6C, TOM1, TOPBP1, TOR1AIP1, TOX4, TP53,
TP53BP1, TP53BP2, TPR, TPRN, TPX2, TRAPPC3, TRAPPC4, TRIM24, TRIM27, TRIM28, TRIM33, TRIP11, TRRAP, TSC22D1, TSPYL1, TTI1, TUBA1A, TUBA1C, TUBB, TXLNA, TXLNG, TXN, U2AF1, U2AF2, UBAP2,
UBC, UBE2O, UBR5, UCHL3, UHRF1, ULK3, UNC93B1, UPF1, UPF2, UPF3B, URGCP, URI1, USE1, USH1C, USP47, USP7, USP8, USP9X, VAC14, VAMP3, VAMP7, VAMP8, VAPA, VAPB, VASP,
VAT1, VAV2, VIPAS39, VPS16, VPS18, VPS25, VPS26A, VPS28, VPS29, VPS33A, VPS33B, VPS35, VPS36, VPS37B, VPS4A, VPS4B, VPS51, VTA1, VTI1A, WASF2, WASHC2A, WASHC4, WASL, WDR41, WDR48,
WDR82, XPO1, XPO4, XPO5, XPO7, XPOT, YIPF1, YKT6, YLPM1, YWHAE, YWHAG, YWHAH, YWHAQ, YWHAZ, ZFPL1, ZFYVE1, ZFYVE9, ZMAT5, ZMYM3, ZNF768, ZRANB2, ZW10, ZWILCH, ZWINT, ZYX

Gene list: NUP50
nucleoporin 50kDa. The nuclear pore complex is a massive structure that extends across the nuclear envelope, forming a gateway that regulates the flow of macromolecules between the nucleus and the cytoplasm. Nucleoporins are the main components of the nuclear pore complex in eukaryotic cells. The protein encoded by this gene is a member of the FG-repeat containing nucleoporins that functions as a soluble cofactor in importin-alpha:beta-mediated nuclear protein import. Pseudogenes of this gene are found on chromosomes 5, 6, and 14. Two transcript variants encoding different isoforms have been found for this gene. [provided by RefSeq, Jul 2008] (NCBI Entrez Gene Database, 10762)
Link: http://www.ncbi.nlm.nih.gov/gene/10762
